Organism: Homo sapiens
Source: ChEA3 tissue library, heart
Content: genes co-expressed with the factor in samples of this tissue

Co-expressed genes (300):
TMEM260, LL22NC03-80A10.6, METTL6, DUSP18, PPFIA1, L3HYPDH, SATB2, STX6, CSNK1G1, EHBP1, NBPF3, AMMECR1L, TMF1, STXBP5, CTTNBP2NL, DFFB, DTWD1, ELOA, CCDC148, ZSCAN32, NOL10, POLR1E, TMED7-TICAM2, XYLB, ERCC8,
TANGO6, ARAP2, SLC25A51, SEC22B, MDM2, RIC1, DNAI4, HLA-L, ANKRD6, SHQ1, NBPF1, LRRC37A17P, CTD-2331H12.8, USP3, PRR4, RPS18P9, CYP2U1, PIGB, NBPF12, EIF2AK3, CYP2E1, ERMAP, SLC30A5, ITPRIPL2, ZRANB1,
ROCK1, MGAT2, CDYL2, EAF1, IL21R, SLC50A1, MTERF1, FAM86B3P, ZNF816, IFT38, ZBTB35, CATSPERE, ZCCHC7, TPTEP1, WRN, SLX4, ZNF433, GNPNAT1, SPTY2D1, ZNF322, WDR89, ZNF578, FAM91A1, PARG, CSNK2A1,
AC023908.1, EXO5, SMURF1, RCN1, CHSY3, NANP, KIF27, CHMP1B2P, ZFAT, PDPK1, MED18, ANKRD13C-DT, BRD3OS, LRRC37BP1, ZNF410, DUXAP9, MCTP2, ZKSCAN7, SLC9A7, HAUS2, ZNF701, LARP6, FUT4, IQCH, CTB-75G16.1,
TRIM58, TRHDE, HSPA14, CA5B, KCTD11, ZNF470, MEAK7, RP11-646I6.3, TTC5, ZNF154, NAALADL2, GTF2IP7, UBE2Q2P2, FLG, ZNF19, RP11-113D6.10, DET1, PRPF18, ZNF23, GOLM2, SCN2A, ATP6AP1L, RP11-611O2.3, MED27, ZNF337,
MFAP3, ZNF860, BRI3BP, RUNX2, LINC03124, UBXN8, RP11-345P4.6, IFT70B, CTC-281F24.5, RCL1, ZNF778, ZNF845, PDXDC2P, ZFP41, AC156455.2, DNM1P46, TAB3, RP11-453E17.3, OR2A9P, FRMPD3, CSNK1A1, BMS1, UBE2Q2P1, SUZ12P1, ALG10,
ZNF549, SCN8A, FAM86C1P, PRICKLE2, PDXDC1, TK2, PDPK2P, BEST4, RP11-611L7.2, DNAAF4, CENPBD1P, ZNF137P, MRPS31P4, CFAP44, AL589743.1, AC025335.1, CCPG1, ADAM21, PRIM2, ZNF286B, FAM231D, TTC3P1, INCA1, MON1B, PDP2,
SPECC1L-ADORA2A, LRRC74BNL, SHLD2, API5, OS9, BBS12, SYT16, RP11-467J12.4, AC093724.2, TCTN2, ZNF490, JRK, NFATC3, IQANK1, UBE2Q2, LRRC37B, RBM4B, HSD17B6, RP11-252A24.2, STON1-GTF2A1L, ZNF718, RP1-283E3.4, SAXO2, AC007040.11, NT5C1B,
FAM86B1, NOP14, FAM86EP, CCDC32, RP11-632K20.2, CLUHP3, FAM86HP, ZNF225, FBXO25, ODF2, HEATR3, POLR1HASP, CH17-13I23.3, PHLPP2, PARGP1, WASHC5, VDAC1P8, HEXA, ACVR2A, POFUT1, ALKBH6, ZNF550, SLC71A3P, FSIP1, DUXAP8,
IFT70A, SMG1P6, SENP8, TAOK1, RP11-507M3.1, AF011889.5, C1QTNF3-AMACR, MED8, STX17, HMGN2P46, RNF185, ZC3H12B, ZBTB45P2, BMS1P2, DHX29, ZNF518A, UCHL3, ZNF140, MLEC, RNF32, TIRAP, LINC00680, CECR7, TAF1A, RPP38,
FER1L5, ZNF829, OAZ3, AMZ1, C10orf143, H3-7, RP11-419C5.2, STRIP1, CSPG4P11, RP11-295P9.13, GANC, BMS1P4, RP11-848P1.9, CASP8AP2, PABPC1P4, PRRT3, RP11-65B7.2, OR2A7, MCPH1, LASP1NB, CATSPERB, GPN1, EDRF1, CCDC200, LINC01347,
LMO7DN, AP4B1, ATG101, RP11-815J4.6, ERICH2, RP11-27I1.4, TMEM128, MED6, SLC22A4, RP1-152L7.5, CTD-2116N17.1, PTCHD3P1, OVCH1, FBXW10B, ANKFY1, RP1-274L7.4, RP11-1277A3.2, CREB1, BEND3P3, DISC1, PLCH2, INSL6, AL135791.1, SHISAL2A, RCN1P2

Transcription factor: ZNF773 (zinc finger protein 773)
